Set: TG(24:1(15Z)/18:4(6Z,9Z,12Z,15Z)/24:1(15Z))
Species: Homo sapiens
Database: Harmonizome dataset HMDB Metabolites of Enzymes
Link: http://www.hmdb.ca/metabolites/HMDB52301
Set type: metabolite
Association: protein-metabolite associations by manual literature curation
Measurement: association by literature curation

Genes (34):
- APOA1 (apolipoprotein A1)
- APOA4 (apolipoprotein A4)
- APOA5 (apolipoprotein A5)
- APOB (apolipoprotein B)
- APOC3 (apolipoprotein C3)
- APOE (apolipoprotein E)
- CD36 (CD36 molecule (CD36 blood group))
- CEL (carboxyl ester lipase)
- CES1 (carboxylesterase 1)
- CETP (cholesteryl ester transfer protein)
- CPT1A (carnitine palmitoyltransferase 1A)
- CPT1B (carnitine palmitoyltransferase 1B)
- CPT2 (carnitine palmitoyltransferase 2)
- DGAT1 (diacylglycerol O-acyltransferase 1)
- DGAT2 (diacylglycerol O-acyltransferase 2)
- LIPA (lipase A, lysosomal acid type)
- LIPC (lipase C, hepatic type)
- LIPE (lipase E, hormone sensitive type)
- LIPF (lipase F, gastric type)
- LIPG (lipase G, endothelial type)
- LPL (lipoprotein lipase)
- MGLL (monoglyceride lipase)
- MOGAT1 (monoacylglycerol O-acyltransferase 1)
- MOGAT2 (monoacylglycerol O-acyltransferase 2)
- MOGAT3 (monoacylglycerol O-acyltransferase 3)
- MTTP (microsomal triglyceride transfer protein)
- P4HB (prolyl 4-hydroxylase subunit beta)
- PLB1 (phospholipase B1)
- PNLIP (pancreatic lipase)
- PNLIPRP1 (pancreatic lipase related protein 1)
- PNLIPRP2 (pancreatic lipase related protein 2 (gene/pseudogene))
- PNPLA3 (patatin like domain 3, 1-acylglycerol-3-phosphate O-acyltransferase)
- PNPLA4 (patatin like domain 4, phospholipase and triacylglycerol lipase)
- SLC27A1 (solute carrier family 27 member 1)
